Disease: congenital myasthenic syndrome 5
Species: Rattus norvegicus
Database: Rat Genome Database disease ontology annotations
Description: A congenital myasthenic syndrome characterized by autosomal recessive inheritance of a defect within the synapse at the neuromuscular junction resulting in prolonged synaptic currents and action potentials that has material basis in homozygous or compound heterozygous mutation in the COLQ gene on chromosome 3p25.
Identifier: DOID:0110667
Synonyms: CMS1C; CMS5; CMS Ic; COLQ-RELATED DISORDER; congenital myasthenic syndrome, Engel type; congenital myasthenic syndrome type Ic
Parent terms: is a autosomal recessive disease; is a congenital myasthenic syndrome
Evidence codes: ISO sequence orthology; ISS sequence or structural similarity

Genes annotated directly (2):
- Colq (collagen like tail subunit of asymmetric acetylcholinesterase): ISO from OMIM; ISO from ClinVar PMID:10441569; ISO from CTD PMID:22981737; 1 more
- Hacl1 (2-hydroxyacyl-CoA lyase 1): ISO from OMIA PMID:25166616
